Organism: Mus musculus
Source: miEAA, miRWalk Pathways mature

microRNAs (25):
- mmu-miR-106b-5p
- mmu-miR-155-5p
- mmu-miR-106a-5p
- mmu-miR-34b-5p
- mmu-miR-93-5p
- mmu-mir-483
- mmu-miR-101a-3p
- mmu-miR-17-5p
- mmu-miR-223-3p
- mmu-miR-149-5p
- mmu-miR-124-3p
- mmu-miR-20a-5p
- mmu-miR-375-3p
- mmu-miR-122-5p
- mmu-miR-709
- mmu-miR-19b-3p
- mmu-miR-362-5p
- mmu-miR-26a-5p
- mmu-miR-7b-5p
- mmu-miR-15a-5p
- mmu-miR-297a-5p
- mmu-miR-758-3p
- mmu-miR-483-5p
- mmu-let-7b-5p
- mmu-miR-145a-5p

microRNA set: WP578 Leptin Insulin Overlap
